# axon initial segment

Organism: Mus musculus
Source: Gene Ontology annotations
Aspect: cellular component
Evidence codes: IBA biological aspect of ancestor; IDA direct assay; IEA electronic annotation; IMP mutant phenotype; ISO sequence orthology; ISS sequence or structural similarity

Portion of the axon proximal to the neuronal cell body, at the level of the axon hillock. The action potentials that propagate along the axon are generated at the level of this initial segment.

Genes annotated directly (25):
- Cntn2 (contactin 2): is active in, IDA PMID:18509034
- Bin1 (bridging integrator 1): located in, ISS; ISO
- Trim46 (tripartite motif-containing 46): located in, IDA PMID:26671463
- Nav1 (neuron navigator 1): is active in, IBA | located in, IDA PMID:26671463
- Iqschfp (Iqcj and Schip1 fusion protein): located in, IDA PMID:18550753; IMP (part of hippocampal neuron) PMID:25950943
- Nfasc (neurofascin): located in, IDA PMID:26671463; ISO; IEA
- Kcna2 (potassium voltage-gated channel, shaker-related subfamily, member 2): is active in, IDA PMID:18509034
- Cntnap2 (contactin associated protein-like 2): is active in, IDA PMID:18509034
- Kcnq2 (potassium voltage-gated channel, subfamily Q, member 2): is active in, IDA PMID:14762142; IDA PMID:24333508 | located in, IDA PMID:16525039; ISO
- Map2 (microtubule-associated protein 2): located in, IDA (part of sensory neuron of dorsal root ganglion; part of hippocampal neuron) PMID:28426968; ISO
- Kcnab2 (potassium voltage-gated channel, shaker-related subfamily, beta member 2): is active in, IDA PMID:18509034
- Lrrc7 (leucine rich repeat containing 7): is active in, IBA | located in, ISO
- Scn2b (sodium channel, voltage-gated, type II, beta): is active in, ISO; IEA
- Prickle2 (prickle planar cell polarity protein 2): located in, ISS; ISO
- Clcn2 (chloride channel, voltage-sensitive 2): located in, ISO; IEA
- Dlg2 (discs large MAGUK scaffold protein 2): is active in, IDA PMID:18509034; IMP PMID:18509034
- Sptbn4 (spectrin beta, non-erythrocytic 4): located in, IDA (part of Purkinje cell) PMID:20877009; IDA PMID:26671463; IDA (part of somatosensory cortex) PMID:27356871; IDA PMID:11807096; 2 more
- Lgi1 (leucine-rich repeat LGI family, member 1): located in, ISO; IEA
- Map1a (microtubule-associated protein 1 A): located in, IDA (part of Purkinje cell; part of cerebellar cortex) PMID:25788676
- Kcna4 (potassium voltage-gated channel, shaker-related subfamily, member 4): is active in, IDA PMID:18509034
- Camk2d (calcium/calmodulin-dependent protein kinase II, delta): located in, IDA (part of Purkinje cell) PMID:20877009
- Kcnq3 (potassium voltage-gated channel, subfamily Q, member 3): is active in, IDA PMID:14762142; IMP PMID:24333508; IBA | located in, IDA PMID:16525039; ISO
- Kcna1 (potassium voltage-gated channel, shaker-related subfamily, member 1): is active in, IDA PMID:18509034
- Ank3 (ankyrin 3, epithelial): is active in, IBA | located in, IDA PMID:11724816; IDA (part of Purkinje cell) PMID:20877009; IMP (part of hippocampal neuron) PMID:25950943; IDA PMID:26671463; 2 more
- Scn1a (sodium channel, voltage-gated, type I, alpha): located in, IDA (part of interneuron; part of neocortex) PMID:17537961

Genes annotated directly: located in, ISO (7):
Adam22, Bcan, Cck, Cnga3, Nrcam, Scn2a, Scn8a

Identifier: GO:0043194
Synonyms: initial segment
Parent terms: is a cellular anatomical structure; part of main axon
